# persistent hyperplastic primary vitreous

Organism: Homo sapiens
Source: GenCC gene-disease validity submissions

Genes (3):
- ATOH7 (atonal bHLH transcription factor 7): supportive (autosomal dominant, Orphanet) PMID:22645276
- FZD4 (frizzled class receptor 4): supportive (autosomal dominant, Orphanet) PMID:19172507 PMID:20092598
- NDP (norrin cystine knot growth factor NDP): supportive (autosomal dominant, Orphanet) PMID:20301506

Identifier: MONDO:0019631
